Cell type: Regulatory T(Treg) cell, Peripheral blood
Species: Homo sapiens
Database: CellMarker 2.0
Cell Ontology: CL:0000815
Papers: Flow Cytometric-Based Analysis of Defects in Lymphocyte Differentiation and Function Due to Inborn Errors of Immunity. Frontiers in immunology 2019 (PMID 31552044) | Multidimensional analyses of proinsulin peptide-specific regulatory T cells induced by tolerogenic dendritic cells. Journal of autoimmunity 2019 (PMID 31776056) | Expanding Clinical Phenotype and Novel Insights into the Pathogenesis of ICOS Deficiency. Journal of clinical immunology 2019 (PMID 31858365) | Mapping systemic lupus erythematosus heterogeneity at the single-cell level. Nature immunology 2020 (PMID 32747814) | Single-cell landscape of immunological responses in patients with COVID-19. Nature immunology 2020 (PMID 32788748) | Single Cell Transcriptomics Implicate Novel Monocyte and T Cell Immune Dysregulation in Sarcoidosis. Frontiers in immunology 2020 (PMID 33363531) | Multimodally profiling memory T cells from a tuberculosis cohort identifies cell state associations with demographics, environment and disease. Nature immunology 2021 (PMID 34031617) | The effect of low-dose IL-2 and Treg adoptive cell therapy in patients with type 1 diabetes. JCI insight 2021 (PMID 34324441)
Tissue: Peripheral blood
Condition: normal

Marker genes (25):
- CCR4 (C-C motif chemokine receptor 4): experiment (PMID 31776056)
- CD27 (CD27 molecule): experiment (PMID 33363531)
- CD28 (CD28 molecule): experiment (PMID 34365737)
- CD3: experiment (PMID 31552044, 31858365)
- CD3D (CD3 delta subunit of T-cell receptor complex): experiment (PMID 33363531)
- CD3E (CD3 epsilon subunit of T-cell receptor complex): experiment (PMID 34950144)
- CD4 (CD4 molecule): experiment (PMID 31552044, 31858365, 34950144)
- CD70 (CD70 molecule): experiment (PMID 34950144)
- CTLA4 (cytotoxic T-lymphocyte associated protein 4): experiment (PMID 31776056, 34324441, 34365737)
- ENTPD1 (ectonucleoside triphosphate diphosphohydrolase 1): reported as CD39; experiment (PMID 31776056)
- FOXP3 (forkhead box P3): experiment (PMID 32747814, 32788748, 33363531, 34324441, 34702946, 34950144)
- HLA-DR: experiment (PMID 31776056)
- ICOS (inducible T cell costimulator): experiment (PMID 31776056, 34365737)
- IKZF2 (IKAROS family zinc finger 2): experiment (PMID 34365737)
- IL10RA (interleukin 10 receptor subunit alpha): experiment (PMID 34324441)
- IL2RA (interleukin 2 receptor subunit alpha): reported as CD25; experiment (PMID 31552044, 31858365, 32788748, 34031617, 34324441, 34365737, 34950144)
- IL32 (interleukin 32): experiment (PMID 34324441)
- IL4I1 (interleukin 4 induced 1): experiment (PMID 34950144)
- KLRB1 (killer cell lectin like receptor B1): reported as CD161; experiment (PMID 31776056)
- Lag-3: experiment (PMID 31776056)
- LGALS1 (galectin 1): experiment (PMID 34950144)
- LGALS3 (galectin 3): experiment (PMID 34950144)
- LTA (lymphotoxin alpha): experiment (PMID 34950144)
- SOCS1 (suppressor of cytokine signaling 1): experiment (PMID 34950144)
- TIGIT (T cell immunoreceptor with Ig and ITIM domains): experiment (PMID 34950144)
